# Breast_Farmer05_3198genes_basal_apocrine_luminal

Organism: Homo sapiens
Source: GeneSigDB
Tissue: Breast
Study organism: Human
Platform: affy_U133A
Source paper: PMID 15897907, SuppTable21

most discriminant genes by Wilcoxon test for each pairwise comparison in our data (luminal vs basal  basal vs apocrine  apocrine vs luminal) Dropped data columns in http://www.nature.com/onc/journal/v24/n29/extref/1208561x5.xls  saving only UNIQID and NAME. Removed second & third header row. Splitted NAME into Gene Symbol  Chromosome Map and NAME 

Genes (3160):
SMPDL3A, AQP3, SEPTIN10, TMEM204, CTSB, PARP12, GPR171, MEIS2, LAMP2, WSB1, FGFR4, IGLL3P, G0S2, PAXIP1, TMEM123, ARFGEF2, CTSO, ADGRA3, TFPI, FUT8, BICD2, IL33, BARD1, LAPTM5, HMGB2,
VAV3, APLP2, WFDC2, PRSS8, PID1, THBS1, TM7SF2, ARMCX1, SLC39A4, GPR183, HSPA14, SMYD3, PALLD, GSN, U2SURP, GALE, ERAP1, FAM216A, RAB2A, HMGCS1, IL10RA, DHCR24, NID1, RCN1, AIMP1,
PKM, IL15, MOXD1, ULK2, SLC26A3, SMCO4, NAXD, ICAM2, DSG2, LBR, FCHSD2, TFF1, MT1F, SPAG1, DALRD3, RGCC, LIMA1, TNFRSF17, BGN, MX1, SLC67A1, GRB7, FNBP1, EGR2, ANGPT1,
LGR5, UBA6, TSPYL5, CXCL11, SERPINE2, CERS4, POGLUT2, E2F1, MYLK, GSAP, AKR1A1, GSTM1, SIAH2, MICU2, RALGAPA1, WIPF1, TFF3, LAMC1, TLR3, GIMAP6, H1-0, HSPA4, CD3D, HS3ST3A1, HNMT,
SLC7A7, ACBD3, IGLL5, CEBPD, CTH, GNAS, TRIM2, LY96, SLC27A2, TOMM20, HGD, NCF2, ENO2, CROT, RRP1B, POLB, OGN, RALGPS1, IFI35, NEK2, YEATS2, KLRF1, ACE2, COL15A1, FMR1,
CHST1, SERPINA6, MACIR, ABCA12, GLRX, SNAI2, RPL19, SYNJ2, DNAJC6, AKR7A2, GFUS, TFAP2A, ZFAND1, TNFRSF21, ARHGEF9, CORO1C, CTPS1, CTNND2, GYG2, GPNMB, MAN2A1, OIP5, NFE2L3, GLUL, AKR1B1,
CCND2, TMEM135, ADIPOQ, PDPN, VEZF1, ADAMDEC1, PTGES, AC104698.1, PDCD4, CDC50A, PMVK, PEX13, LAMB1, P2RY14, PSME4, CDH11, AAMDC, IQCK, SCUBE2, FGFR2, TNFSF13, BIRC5, GATA3, ADGRL3, TAGLN,
PLPP2, QSOX1, PXDN, BTG2, RUNX1T1, YBX1, FRZB, COBL, MICAL2, MAGED4, PCOLCE, E2F5, ABLIM1, PXDC1, BBX, GCSH, MYC, EGFL6, H1-10, ACTR3B, ALDH2, NRCAM, HNRNPH2, PLCB4, H2BC8,
DSG1, CDC50B, NDC1, REEP1, SRGN, CDK1, CREB3L2, TP63, THBS2, BIN1, KLK6, KRT16, KLHL2, PDLIM5, PLA2G7, SCGB2A2, PAK1, SCHIP1, PCMT1, EPB41L2, TRMT1L, SCNN1A, FAT1, TMED3, ESRRG,
LXN, GABBR2, IPO5, PDP1, UGCG, PKP1, HLA-DRB1, SORBS1, SNX1, APBB2, TPR, LAMB2, NASP, PLN, RIOX2, PTPRD, FMO5, TFAM, IER5, PLEK, SERPINB4, ETV1, DRC8, PTK2, PRKDC,
ARL3, BBS1, MXRA5, EIF4E, SLC4A4, KCNN4, CMAS, ARHGEF40, HSD17B2, CAMK2B, LGALS7B, PCDH9, IGHGP, ASPN, GMFG, RXYLT1, VCPKMT, OBSL1, KCTD3, SLC9D1, SERPINB5, HCP5, RERGL, FOS, LIMK2,
PCTP, ITGBL1, PTPRZ1, MAD2L1, SFRP4, TMEM131L, KCNK5, PSMD3, CCNE2, SERPINB6, SCPEP1, NET1, ENC1, SAXO6, CCNG2, TCF7L1, CCNB1IP1, ST3GAL6, MIR650, MAP7, PDCD6, SPTLC2, CP, UGT8, SERPINI1,
H2BC21, MT1H, CELSR2, HSPA1B, RNF114, UBE2D1, YTHDC2, CRYAB, GPX3, MAGOHB, HOMER1, MMP7, TNFRSF11B, IGFBP4, XIST, RCBTB1, KIAA0040, PRC1, AC000120.8, TTYH1, THEMIS2, AHNAK, GSTM3, CTSZ, NAAA,
SH3BP4, GPX2, DUSP6, PFDN4, CKAP2, GSTT1, ZWILCH, SLC15A2, POMZP3, ATP9A, MKRN1, PLEKHS1, TMEM47, PGK1, UGDH, S100P, NDN, TMEFF1, TEX14, DTNA, INPP5F, FHL1, AKT3, HSPA6, KIN,
CD163, C1orf116, MEX3C, DSE, GATM, COL6A2, GJA1, ADGRL2, MEIS3P2, TYMP, AC073610.5, ANOS1, PALMD, RHOBTB3, KLHDC2, GSTP1, DPT, CDH5, IFIT1, CDC16, PREPL, C1QBP, RET, ABCC4, BCCIP,
OSBPL9, ADAMTS1, CDK17, EXT1, SERPINB2, MET, UBA1, REPS2, F8, C1RL, RLN2, EPB41L1, SLC49A3, GOLGA8A, PPM1H, CSGALNACT1, GPC3, STAT1, DMXL1, MAGEA4, HMGN5, PGGHG, NEDD9, TPD52L1, TMEM164,
CAND1, TAPBPL, DNPH1, SYNPO2L, WBP11, RPS7, LDLRAD4, TERF1, SPATA20, KATNA1, CD2, ZMYND8, CKS2, TRAM1, TBC1D9, IFI27, TBC1D16, ISG20, ACSL6, PBX3, SOD2, C1R, COTL1, CAPN6, DHX9,
ACP6, KIF16B, TBC1D12, RAP1GDS1, DMD, SHOX2, PRKD3, NCAPG, RP11-404K5.1, VEGFD, ZNF107, VMP1, ADAMTSL3, TKT, CUL4A, SMYD2, NOLC1, SLC16A1, ELOVL2, CSPG4, PSIP1, KIF14, PHLPP1, PCDH7, MIEF1,
FEM1C, TTLL4, SLC47A1, RAB27A, KTN1, ACAA2, NR1D2, CNTNAP2, GGH, GNE, PRKCH, MAPK13, HMGN3, AK2, HLA-F, TNIK, LGALS2, GMNN, GLIPR1, UBE3B, AZIN1, TBL1X, AIDA, SEMA3C, SKP1,
ESRP2, C2CD2, ADCY2, LASP1, ERBB3, NCOA3, IGSF3, SLC16A3, KLF5, TPBG, FXYD5, HAS2, SNORD68, AQP9, EPHX2, RALA, NHERF1, NDRG2, PTGIS, MSMO1, AMFR, BCL2A1, LRP2, EMX2, ZNF415,
LGR4, CAPN2, SMARCD3, XK, SLC35E2B, TSPAN31, ADIRF, CELSR1, CTBS, SRI, AKAP7, TTC13, TDO2, NBR1, PRELID3B, CDCA3, SCG5, ACAT1, IGHA1, TASOR2, ZIM2, PERP, NECAB3, STBD1, MT1G,
H2AC25, PLTP, TGFB1I1, CTSD, GPD1L, EOLA2, TRIM68, MAP3K4, CFAP298, NNMT, PTTG1, PSMB9, ATP5PD, S100B, GREM1, ATP6V0E2, CXCL13, MYH11, LSM7, RAB31, KANK1, NT5C2, RCAN1, PDGFRL, NAIP,
IGSF6, ANK3, CSTB, MAST4, CXCL2, ROBO1, RBM8A, TOB2, RPL39L, DSC3, ACY1, BHLHE40, CDH1, TCEAL4, TMX4, NR2F1, S100A9, PLA2G2A, TTC9, H3C4, PLA2G10, SMAD3, MRPS30, PYCARD, M6PR,
IFT25, ZDHHC17, SCGB1D2, EGLN3, EPS8, BACE2, NDUFS8, AMY1C, CASP1, ARFIP2, EFNA1, SKP2, ST8SIA1, NANS, OSTM1, PER2, FADD, QKI, PAQR3, STAM, NOP16, CNIH4, PCNX4, SNAPC1, MAP4K5,
PSMD11, EGF, SMS, SPRED2, ERBB4, PIR, NLRP2, CDC14B, FARP1, COL4A5, MELK, WDR41, BEX1, NUP160, RRAS2, ALDH7A1, UPK1A, S100A2, KRT23, CARD10, KIF2C, TAP2, NUP210, SERPINB9, IFIT5,
PEX6, ZMYND11, H1-1, ZNF702P, ELOC, CYP26A1, MARCHF6, KLK7, GRB14, PTHLH, ENSA, CTAG2, LSM1, COL4A6, PPP1R3C, KHDRBS3, PCCA, HSD17B4, FJX1, CD164, HILPDA, CCDC91, HHIPL2, BUB3, CATSPERB,
HBA1, ZDHHC4, NNT, SOCS2, SLAMF8, H2AX, ANKRD6, COX7A1, MTFR1, RNF138, CALCA, ABCA1, SMARCE1, SMURF2, KCTD9, ASRGL1, SETMAR, DAAM1, SMARCA4, HS3ST1, GRP, FABP7, AGPS, MAF, RGS2,
C3AR1, THEM6, DLX2, ALG8, VEGFA, RP11-163O17.1, HSD17B6, CHN2, CHRDL1, OLFM4, CDK8, A2M, ABCA8, EAPP, MIA3, COX6C, ANXA9, TRAPPC13, SAP30, ELAPOR1, AGL, NR3C1, STEAP3, PRUNE2, ANPEP,
CPB1, FZD7, DIPK1A, TBC1D31, SEMA4C, FAP, GUCY1A1, TIGAR, SCRIB, MYT1L, TSPAN7, MRPL58, TRIB1, PRSS16, AACS, HLA-E, ZNF217, PER1, PDXK, BASP1, EIF1AX, ACTL6A, CES1, HLA-B, MSH2,
PAAF1, NPY5R, SVIL, PRKAR1A, ELK3, PENK, MYLIP, NMRK1, FOXO3, KIF4A, ZNF652, LAP3, ARHGAP12, PER3, TSPAN8, TSPAN13, AMPH, PANK3, LPIN1, ITGAV, MOCS2, SERPINB3, ALB, FOLR1, PRDX4,
RFTN1, C8orf33, MPC2, TRBC2, GTPBP4, FASN, AFF1, DYRK2, ANXA8, BCL3, STOM, AC040173.1, UBE2I, CRIPT, NAP1L3, TTC12, HEY1, SEC24D, PTPN13, BTG1, SINHCAF, TGFB2, AGTR1, LY6D, UCHL5,
RBBP4, HOXC10, PTER, TPSAB1, DENND2D, IL32, RFX5, SLC25A32, BHLHE41, DUSP5, CYP24A1, ACADSB, IGSF1, FMO2, CST3, LYPLA1, PUM3, PSD3, CTSC, H1-2, CYFIP2, ELF3, MAP9, IFITM1, SPAG6,
VPS13B, RHOBTB1, TMEM132A, GFRA1, ISLR, RRM2, DDIT4, ANKRD27, RNF24, CDH3, GABRB1, CDKN3, TMX1, ZNF423, CYB5R2, SLC6A14, FZD6, TIMP1, RAD51AP1, SLC26A2, SLC24A3, MAGEA9, CASD1, SULT1C2, Y_RNA,
SLCO3A1, DRC9, ACADL, HMG20B, LY6E, SYNGR1, ITGB5, GBP2, CPNE1, ZNF593, AR, ENPP2, MALL, HMGN4, RPS6KB1, SLC25A24, RRP15, UGT2B28, PAM, TTK, DAPK1, ATP1A2, F2RL1, SAV1, ASB13,
GPX4, IRS1, SLC25A1, SWAP70, ZSCAN31, PLAA, BOP1, MORC4, PTBP3, PLCL2, THBD, PTBP2, PPL, ACTR6, POLR2L, CEACAM5, CCDC59, KRT14, ROPN1B, EPHX1, CCL2, PLBD1, IL6R, SC5D, PCYOX1,
PLIN1, BLVRA, CYB5A, TJP3, LTF, DARS1, GLT8D1, YEATS4, OAS3, CD99, SNURF, MAGEA12, CHCHD7, ALOX5, IGKV1-13, TANK, GOLPH3L, IMPA2, RB1, PHKB, CX3CL1, SFXN1, MRS2, GPR87, SRSF6,
GPD2, CENPF, RANBP9, ACAD8, AOX1, RAD51C, KLF4, COL16A1, TOX3, TCAF1, IFNGR1, RPA1, NUDT9, UVRAG, RAD21, PIK3CD, LRRK1, PFN2, ANXA4, H2AC8, CD9, SLC46A3, FBXL5, PADI2, PDE4DIP,
MICALL1, ATP7B, ZNF281, PRKCB, IL17RB, EFNB2, ACSL1, NUP98, TUFT1, PMEPA1, PLS1, IFI44L, TXNIP, MID1, HOXB6, BRINP3, UBE2L6, DNM3, PI4KA, SUSD4, DBNDD2, ANKRD46, EFNA4, PCMTD2, PTCH1,
NR4A2, E2F8, FBP1, RBBP8, PDGFC, MORC2, SV2B, MINDY1, SNX7, CTNNAL1, FYCO1, OXLD1, SLC39A6, CLK1, VSNL1, EBAG9, CEP57, MBD4, NREP, SMC2, NUP85, SLC52A2, DEPP1, GUCY1B1, TMF1,
ADH1B, BEX3, FABP4, IL1RN, SQLE, ACOT7, ABCG1, ASS1, EHHADH, CASP8AP2, PTGDS, TTC39A, RNF141, SLC1A1, CTSV, MARCHF8, TBX3, SEC23B, IL13RA1, SLC9A6, SMCHD1, BTG3, TLE1, CREBZF, GLDC,
MX2, JAG1, GCH1, PCNA, GCLM, CRISP3, LYST, LRRC8D, HDAC2, LAMP5, DOCK4, EIF4EBP3, AKR1C2, WIF1, MTHFD2, STON1, DNAJB6, ZNF83, CPA3, TRAF4, IFI16, MYCBP2, TSPAN6, PCM1, PHLDA2,
MRPL13, BNIP3, FCN2, ANXA1, DLG5, GABRP, THBS4, CLEC4A, THY1, CCNA2, CD302, CYP2B6, PLAUR, LAMA2, USP13, SERPINA3, MAOB, INHBA, RAD54B, KIF5C, CLEC11A, LRRC1, CRYBB2, PVALB, BPTF,
DST, TUBG1, PSMD12, SPECC1L, NIPBL, MMP10, RALYL, PPP1R9A, TTC19, NUPR1, HSD17B11, TF, MS4A6A, TMEM14A, BCKDHB, PON3, FCGR2C, MARCKS, GSTZ1, SHTN1, AHSA2P, NECAP1, RAB11A, CDC23, CREBBP,
PPP1R3D, GADD45A, PDGFD, PCP4, IL1R1, MYB, SLC35B1, MRPS2, CHEK1, SDS, NFIL3, DCK, LCP2, ZBTB10, RIGI, ACACA, CLU, FGL2, CD52, SGCG, MYBL1, CRYZ, CLMN, ESR1, CNN3,
ITGB6, SDC4, ADAM28, BBOF1, CLSTN2, RGS5, CCT2, PALS2, ECHDC1, TMEM268, AREG, SUPT4H1, ACSM3, ABHD6, TNFAIP3, PSMB8, BLVRB, CXCL6, LRRC31, KCNJ2, DRAM1, LHX2, MINPP1, ZNF365, GFPT2,
RNF6, ECI1, DHRS7B, KAZN, SORL1, AP3M2, TUSC3, DDR1, FST, RTP4, ID4, GPR18, PSMF1, RECQL, TCEA2, VGLL1, SNRPD1, ATP9B, DDX18, POLR1D, GPRC5B, MAP2K4, DHPS, RP1-170O19.21, CHST2,
GMFB, LRBA, TNC, FDFT1, ORM2, EXOSC8, AHNAK2, NUP205, PTPRK, MIPEP, PNMA8A, CENPA, UGT2B4, NME1-NME2, MATN3, COL2A1, ECHDC3, RLIG1, COL4A2, QPRT, GNAQ, CIRBP, TFDP1, HOPX, FAIM2,
NGRN, CDC25B, TRIB2, EFS, ASPH, RND3, SELL, TMEM106B, SOSTDC1, COX11, C1QA, GPER1, GNMT, UEVLD, AL121833.1, TRIP6, CYBRD1, TCEAL9, GNAI1, SDC2, MTSS1, YBX3, SERTAD2, MAP2K3, CTBP2,
CCL13, LRRC59, DNAJB9, DSG3, ABAT, CPNE3, GPR37, PPM1B, CSNK1A1, CHORDC1, AL096870.1, RNASET2, RAB38, CSF2RB, BCL11A, CX3CR1, MCM10, CCL20, OSR2, PPM1D, TSPAN3, AGFG1, FKBP5, SPRR1A, IGF2R,
NEDD4L, PEX11A, INPP4B, RAP2C, CCN5, ALG13, KMT5B, EEF1A2, PRR15L, EVI2A, VSIG4, GEM, SIGIRR, SOCS5, PJA2, GSE1, UPF3A, ENOSF1, KPNA2, KPNA3, AOC3, SLC35A1, AKAP1, APOD, KCNMA1,
SLC22A4, IBTK, TES, PLS3, UCHL3, MIR24-1, FBL, EMP1, VNN1, ZNHIT6, SERPINF1, NBL1, MAN1A1, APOE, RBM47, CELF2, TGM2, LTBP1, ERO1A, NMI, SPTSSA, ZFPM2, PPFIA1, KIAA0232, HOXC6,
ADAM12, RNF43, RELN, CYP4F8, COL11A1, GBP1, S100A13, NDP, ITK, FBXL7, SYBU, S100A4, SELE, MAPT, TBC1D4, APOL3, PMAIP1, SEPTIN2, PKP2, C11orf71, NAT2, ATP1B1, PPP2R1B, GATA2, STK38L,
PRR16, CEP170P1, CLEC2B, PAICS, FBLN2, RUNX1, GRAMD1C, ALDH5A1, TAT, ITM2A, AMD1, NID2, RHOH, MYO1D, LAMB3, ANKMY2, MAOA, ZCCHC10, MLF1, TMEM41B, CRLF1, AC159540.1, SLC38A6, DEPTOR, PLAU,
IGKV3-20, EDDM3B, PAPOLA, BMERB1, S100A14, GSTT2, MAGI2, SPP1, NXT2, HPSE, PGRMC2, IGF1R, CAP2, GMPS, LLGL2, TCP1, IL7R, CLCN4, TNNT1, COCH, SMC3, IVNS1ABP, KLK11, HBS1L, JUN,
ACACB, KDM4B, IGHM, SET, MATN2, IFI30, LPGAT1, PTGER2, FDPS, RNF128, TENT5A, CHN1, C1QTNF3, MCM2, GPR161, CAV2, FYN, KCNK15, HLA-DRA, MYO6, SEC23A, PAFAH1B3, PSMB3, DCAF7, SREK1,
PHYH, EPS15, MRPS14, DHRS2, ASCC2, SLC39A8, RFC4, PDCD2, CYP1B1, ADCY7, FBXO2, OSBPL1A, CBR3, TACC2, FXYD3, NDUFS4, U2AF1, MYO1B, COL3A1, SEPTIN6, CA2, MAP1B, PCGF2, IGF1, LIMCH1,
PAPSS2, SEL1L3, GULP1, PLAC8, WWC3, TBL1XR1, TLR1, TFPI2, MEF2C, CADPS2, SRD5A1, NAV2, TJP2, CCL3L1, TNFSF4, RAI2, OPTN, SPRR1B, C3, TACSTD2, MRPL34, PEX5L, BMP7, HPGD, CD53,
ACTG2, GNG12, PFKP, PBK, NCBP2, MT1X, HSPA2, MED13L, TPM4, CD24P4, MERTK, DLC1, FCGR1A, BAZ1A, ATP11B, SEPHS2, PLCE1, COIL, HSPB8, ZSCAN18, SPANXA2, TCEAL1, MDC1, GRB10, CKS1B,
HEBP1, SYNC, B3GALNT1, SHOC2, GGTLC1, SELENOP, SEC63, SLC27A3, EVI2B, ME1, CCNC, UAP1, SS18L1, LGALS3BP, NUSAP1, MNDA, PLAGL1, GCC2, KRT15, RFC5, CDH19, SLC16A5, TMSB15B, TAF2, LRRC15,
LDHB, SERPINB7, HMGCR, NTRK2, PTPRG, APOC1, GZMB, AGO2, SPOCK1, SOX10, LRIG1, HOXB2, HOXB7, TULP3, PAK2, GALC, TRIM36, CD55, IDH2, RP11-700P18.1, PTRH2, TRAFD1, BMAL2, STYK1, APPL1,
SYNM, STMN2, GSTK1, NUP88, PIGT, PUF60, ZNF395, YES1, IRF7, FAS, CMC2, FBN1, CCN1, OMD, AKR1D1, BUB1, SLC5A6, RACGAP1, FAM171A1, PRELP, PROM1, TSPAN5, RARRES2, PLXNC1, IFRD1,
ARMC1, TAP1, AKR1C3, FHL2, KIF13B, PRPS2, SMG8, EPYC, TCIM, TIA1, ADM, KRCC1, BUB1B, EFEMP1, SLC12A1, GALNT10, CEACAM1, MIR939, CLN5, SYCP2, ATAD2, CPM, SGK3, TMEM45A, FZD1,
MCF2L, CADM1, LRRC8B, OPN3, EOGT, STS, TRIP13, ZBTB18, CEACAM7, TLE4, FBXO5, EFHD1, COL9A2, FBXW7, PARVA, CEBPG, CAND2, PRNP, P4HTM, SNRPD2, RBCK1, WNT5A, PALM2AKAP2, SCRG1, TYROBP,
SMAP1, HLA-DPA1, SATB2, LCK, AC026703.1, ACTR2, PLCB1, BMI1, PGM3, CALML5, DDAH1, GSPT2, TOGARAM1, RP13-672B3.2, PRKX, NOL4, POLI, IL18, DOCK9, MED17, SYNCRIP, ACTA2, MED24, BCAP29, MAN2B2,
GREB1, TAF1D, ECM1, PDGFRA, DPM3, NEAT1, PELI1, OASL, TACO1, CFHR1, PMP22, PDE8A, FBXL14, DESI2, ARAP2, H3C10, POP4, PLEKHA5, STAU2, PDZRN3, GOLIM4, SPAG4, FYB1, NADK, SH3BGR,
TUBB6, ITIH5, MYCN, COA3, ZC3H13, GGT1, LRRTM4, ITGB1BP1, CFLAR, SLC12A2, BTN3A2, WNT5B, RDX, CRNKL1, GRAMD2B, NETO2, ACSL4, GABBR1, DSC2, PCSK5, PRKACB, CALCB, STC1, SKAP2, MICAL1,
FBLN5, MOCOS, CASP7, BSG, RP11-48B14.2, ERBIN, EHF, FGFR3, CYP2J2, CFI, GAA, S100A7, PRAME, NRN1, SLC35F2, RBPMS, FCER1G, RNF11, CPS1, COMT, DDX60, SERHL2, COBLL1, MMP9, TLR7,
PLAAT2, ZCCHC24, FADS1, ICAM1, FZD10, AGR2, CDK19, CRIP2, CTSS, ATP6V1C1, MYOM2, ARL4C, ODC1, EAF2, HLA-DQB2, ANGPTL2, KLHL7, UCK2, SERINC4, TPM2, AC008810.1, EZR, WARS1, RTCA, ACKR1,
ERLIN2, GZMK, POGK, GABRA5, BST2, NOL11, PSMG1, EDNRA, SIX2, JADE3, FAH, SCAMP1, SCARB2, CLN3, ELOVL4, GAL, MANSC1, SLC7A11, LACTB2, DACT1, ZNF239, DCN, THOC5, MPZL1, MAP3K5,
RIN2, SLC16A6, NPL, FMO1, UCHL1, TGFBI, IKBKB, BIRC3, NMU, HDAC4, ADCY9, DDX17, ZKSCAN1, CSAG2, WIPI1, MS4A4A, CLEC7A, TRIM37, CTSH, GAS1, UBAP2, GOLT1B, SLC27A6, ELMO2, AEBP1,
SOAT1, MFHAS1, IRX5, KIF15, UCP2, PLAAT3, EN1, H2AC19, ARMCX2, ECM2, NDC80, RGS7, PITRM1, HLA-DMA, NELFCD, GHR, WASF3, MTMR2, RND1, MEAK7, KCNK1, IGHD, DEPDC1, MYO10, AMZ2,
CDC42BPA, PHB1, PNMA2, OGFOD3, B4GALT5, MED16, PTGS2, POU2AF1, EDRF1, DCLK1, HDDC2, UCKL1, CLDN8, SLAMF7, PAWR, TRIT1, PIP, NADSYN1, SDF4, MYL6B, IFT57, H2BC5, FERMT2, LUC7L3, CTSF,
RAB4B, CLIC4, STC2, SLC6A8, SESN1, AP1AR, ESRP1, AC010531.1, CCL18, MRPL40, MRFAP1L1, PRSS23, EVL, LAMP1, ALCAM, DYNC2H1, TCF7L2, SPARC, PCLAF, BAG2, KIF11, YAP1, KRT7, C14orf132, TMT1A,
CXCL5, AIM2, ACP5, TIMP3, HCK, DENND1B, RASSF2, MRPS12, SAA1, P2RY2, CD36, EFCAB11, IDH1, PCOLCE2, CEACAM6, SNORA11, MLPH, TGFB3, MCM4, PLPP3, DDT, ETFB, ABCA3, KCTD14, MRPS28,
MARCO, NBEA, BSPRY, ZC2HC1A, TPST2, FGF13, PICALM, ILF3, SLC7A5, SPHAR, ACOX2, SAMSN1, GCAT, CCR1, FZD5, SYCP1, NDUFA2, FTSJ3, CYBA, SNORA21, ADGRL4, NKG7, FOXC1, CCL8, GALNT12,
KIT, MPHOSPH9, FAM13A, TTLL12, EFEMP2, HMGB3, DKC1, SLC35E3, DGLUCY, CORO1A, CLIC3, TMSB15A, MKNK2, PNN, CALML4, PEX7, DHRS7, APOBEC3B, DIRAS3, CYB5R1, HSPA13, PLAT, COL6A3, USP1, CBR4,
TGFA, GALNT14, AQP1, MYO5C, DUSP4, PKIA, ARID5B, VPS13C, IGF2, REEP5, H2BC7, HMMR, FBXO3, ARHGAP6, PCDHAC2, ALDH3B2, DEFB1, APOL1, SMARCA1, PIEZO2, PIK3CB, TMEM100, AK4P3, ZBED2, ADRA2A,
MSLN, PDK3, GPR65, NRG1, RMND1, STIL, DONSON, SLC2A3, NUDT21, CXADR, MICB, SHROOM2, PTPRF, CEP15, TARBP1, DNAJC12, PHLDA1, TP53, PSMB10, SHANK2, FANCL, NOP2, RCHY1, ATP6V1G1, ZNF165,
CBS, KDELR2, TIAM1, ADD3, HACD1, CLGN, TNFSF10, SREBF1, S100A6, HNRNPD, CALD1, ARNT2, LOXL2, IRF6, MTERF3, H2BC6, ADORA2A, DPYSL2, PRIM1, PEX3, NUDT15, COL14A1, BBOX1, CDC7, MEST,
UPF3B, FLI1, SAR1B, GDPD3, MAGEA2, BIK, AL109749.1, KCNS3, PNPLA4, PRUNE1, PDSS1, MLLT11, TPM1, LRRC17, SLC43A3, PITPNC1, SAT1, MSN, DPYSL3, BBS10, GRK6, PON2, PPP1R2, POLD3, NME7,
GAMT, GMPR, OPA1, ANKLE2, KRT19, ARHGAP32, GSDMB, FOXM1, ITGA6, TFRC, LRP12, BTN3A3, BMPR1A, PDZK1IP1, CYBB, MAGED1, CLDN3, FAM3C, AC024270.1, CFD, TPD52, ARG2, ZBED8, ANP32E, TMEM87A,
SELENBP1, SIRPA, MIR601, ZIC1, PNP, MCCC2, CEMIP, NQO1, DKK3, SOWAHC, STK24, CGA, AC124303.3, C4B, LEPR, PDLIM3, MLXIP, GPM6B, TRIM29, RP11-466H18.2, KIF23, SFRP1, ATF1, PSPC1, UBE2C,
SLC2A10, FGG, CCDC47, TVP23B, QDPR, LYZ, KAT6B, HACD3, NFATC1, RETREG1, PGC, VDR, CD69, ASPM, PPIC, FDXR, DENND2B, RARA, DDAH2, DERA, FMOD, IDI1, MEX3D, LGALS3, NRTN,
EPAS1, DDC, TOB1, ABCC5, MPPED2, TNFAIP8, SPDEF, CTNND1, NFU1, DBF4, CASP4, KRT6A, SENP6, ADAMTS5, CCL5, EFR3A, MARCHF3, IFT122, LDLR, GLCE, NCF1, KCTD12, SYNE3, ACOX3, TPX2,
PGAP3, ADA2, KLF10, CIB1, MAP3K7, RARRES1, TMEM254, KRT6B, HHAT, IGF2BP3, BNIP3L, ST3GAL1, ATP7A, HEATR1, S100A8, BLTP2, GPR137B, CENPN, ASCC3, TMEM62, FOXG1, SGK1, HSP90AB1, LTB, POT1,
OSBPL8, G6PD, LOXL1, PDLIM2, COMP, CACYBP, FANCI, PSMB4, PYGL, CRABP2, CRAT, RNASE1, SPAG16, GALNT7, ACP1, LYPD3, CITED2, HSPB1, TMEM158, HECA, MYL9, CYP4B1, NPDC1, IGFBP2, DEF8,
OAS1, TNFAIP6, SSBP2, COPE, SORD, LTBP2, BCHE, XBP1, GOLM1, STMN1, MSX2, EIF5AL1, VCAN, CPVL, KRT18, DHCR7, HEPH, PTX3, NFIX, ATP8A1, WT1, CKMT1A, MMP2, LZTFL1, TAF1A,
ERAP2, DIP2C, PAX2, SIDT1, RP11-298C3.2, TRMT11, PRRG1, DIO1, UBE2L3, BCL2, MAGOH, MYBPC1, DCAF6, RNASE4, ODAM, DYNC1LI1, MED1, VRK2, XAGE1B, LRP1B, SAP18, LGALS8, PNISR, MDN1, WWP1,
GALNT3, RFC3, PKN2, USP18, ECT2, MCCC1, DACH1, SCML1, EIF4EBP1, PPP3CB, DYNC2LI1, RORA, PIGG, TOPBP1, PDZK1, STEAP1, ZNF185, SLF2, RIPK4, FAM174B, CXCL12, OLFM1, NEMP1, ASAP2, SH3BGRL,
ETNK1, FUBP1, DPF2, ITPKB, TCF4, PTGER3, MDK, RUNX3, ISOC1, UBR7, NAT1, PDLIM4, FCN1, UNC13B, CD47, TBC1D30, FLRT2, CEP55, RAB25, NDRG1, RIMS3, LAMA4, CD74, TCEAL2, TTC17,
CTSL, PTH2R, SLC33A1, CCL19, GM2A, F2R, SIK1, TUBGCP3, CAMK2N1, DSCC1, HSD3BP2, N4BP2L1, SEC14L2, TRPS1, MB, FABP5P11, NME5, NR2F2, LDB2, SRSF11, MTARC2, PLPP1, BOLA2, ZNHIT3, DUSP1,
WLS, OAZ3, NUDT4, CCN6, SEMA3B, GCNT1, SLC31A1, LSM14A, ATP2B1, MEGF9, EPCAM, TFDP2, COQ2, PIP5K1B, CLEC5A, HACD2, SERPINB1, GIMAP4, TCFL5, RGS1, CLDND1, TJP1, LPXN, CDR2L, PATZ1,
PFN1, OBI1, AP1M2, BTBD3, NCALD, C1orf115, WWTR1, SERPING1, ENPP4, SLC38A1, ITPR3, COL9A3, FOXA1, CREBL2, EXOSC4, AMIGO2, HCLS1, MTCL1, SEC61A2, CUL3, LCN2, MTA1, ATF3, ARHGDIB, DPYD,
RPS21, KIF1A, DNAJC9, CD14, EXOC7, CCN3, KRT20, SPHK1, MPHOSPH6, RASA1, GUSBP3, ADAM9, SLC2A5, GMDS, PDCD5, NPR3, PLSCR4, TMPRSS11E, RABEP2, CHD7, LRP10, COL9A1, PIK3CA, TMEM176A, EPB41L4B,
SOBP, RBP4, AKR1B10, BID, PCSK6, PLCH1, SH2D1A, BEX4, PDLIM1, HOOK1, INSIG1, ENDOD1, ECI2, MICA, GAS2L1, TSPYL4, FAIM, MAP2K6, ABCC3, ZNF587, NUAK1, TRIB3, H2BC12, ELF5, ZMYM2,
SMAD1, VPS28, RBMS1, RAPGEFL1, HGF, CXCL10, ANXA3, NOP56, KIF20A, MBP, VDAC3, EEF1E1, CHMP2A, PRLR, RNASE6, LALBA, ECEL1, TP53BP2, SCGB2A1, SSR1, SRPX2, ZNF350, XAF1, OXTR, CKB,
TPGS2, MKI67, STXBP1, RAMP1, GDF15, KDELR3, LDOC1, CRIM1, AC012379.1, SPAG5, GPRC5C, KYNU, GATA6, LMO4, IQGAP2, DCP2, LGMN, GP2, SAC3D1, INTS7, AMMECR1, TMPRSS3, MPZL2, RGS4, MSR1,
SLK, GAS6, IER3, RBP1, SPRY1, RYK, YWHAZ, AC139495.1, TMEM176B, GMPR2, NLK, DHX40, MMD, GINS1, IGFBP5, PGBD5, LYSET, H4C12, STEAP4, TWIST1, ECHDC2, QPCT, NF1, NAB1, UST,
U4, PLEKHF2, SSPN, MMP13, TMEM38B, IDO1, ATXN1, RPS6KA2, MSMB, PLOD2, FAM234B, SH3YL1, ANO1, APP, PI3, DOCK2, FAR2, CAPZA2, P4HB, CHD1, LOX, NRAS, ADIPOR2, EMP3, TBX10,
CACNA1D, VPS37C, CERS6, MT1E, LPCAT1, U47924.19, NR2C1, ZDHHC13, CCNB2, HLA-C, APPBP2, PREP, HLA-DQA1, HSPA4L, CYB561, CAST, IRAK1, PSPH, FLNB, MCM5, ELOVL5, C1QB, DCX, ZNF292, SEH1L,
AC006978.6, NOX4, CCND1, C1S, IFI44, KRT81, NEBL, CHST15, OSBPL10, ITGAM, NELL2, PPFIBP2, KRT8, PTGER4, JCHAIN, PRKAR2B, AL928654.7, ARFGEF1, NMT2, RABGAP1L, DLK1, HLA-DPB1, HTRA1, PRPF3, GPI,
ATP10D, EGFR, AC026740.1, KANK2, SGMS1, LPL, ZWINT, ST6GAL1, UBE3A, RAE1, JAM2, AKAP9, TRIL, CTDSPL, JUP, TOP2A, ANG, STK32B, PDZRN4, DAP, POLE2, SYT17, MBOAT2, FNDC3B, POLR3G,
GABARAPL3, SLPI, IGF2BP2, NAMPTP1, DMXL2, WDR19, MAFF, NME2, PLK2, WIPF2, SMARCA2, MUC16, CA12, RRAGD, TESMIN, DNAJC1, LMO3, TRIM24, AXL, CCN2, DNALI1, POLG2, CDCP1, MIDEAS, PTP4A1,
VTCN1, GLS, ATP2C1, GUSB, USP46, P2RY13, ALDH6A1, RASGRP1, DNM1L, APOBEC3A, C3orf52, IFIT3, CCNE1, ATP2B4, SGCE, PLAAT4, LHFPL6, IGFBP6, SERPINA1, PNMT, BDH2, WWC1, BLMH, DLGAP5, TSNAX,
GPAA1, FOCAD, SQOR, IFI6, CASC3, AZGP1, MGLL, TFEC, HERC5, DERL1, SEC16A, CALB2, COL10A1, QRSL1, TLR2, MFAP3L, FGF9, ISYNA1, NUCB2, ADGRG6, MME, RABEP1, NRP1, IRF9, GZMA,
MYH10, LY75, MMP16, SYNDIG1, PLAC1, IL20RA, SF3B3, ART3, ZNF91, INAVA, FNTA, SNX10, HSD17B1, LTBP3, DUSP7, MYOF, TUBA4A, EMP2, UBE2E3, STK17A, SEC24C, SGCB, MED13, TMPO, CEBPB,
F13A1, IRF1, KYAT3, DUSP14, NCK1, NQO2, SEPHS1, RPP40, FCGR2B, CD38, PRSS2, LAMP3, PUS7, PLXNB2, ADARB1, SATB1, TAF5, MLF2, DAB2, MUC1, ACSL5, PEG10, MGP, PIK3R3, CDH2,
AKAP12, GABRE, TSPAN1, UBXN7, FBN2, PRPSAP1, DICER1, ATXN3, ACYP1, PTN, ZBTB16, TGFBR3, CST6, NR2E1, ADGRG2, KCNF1, CCDC88A, HCAR3, GSTA1, USP32, DZIP3, CANT1, ID3, RPL18A, HMOX1,
SLC35A3, RCN3, KLK10, N4BP2L2, VRK1, UTP18, LDAH, PLCL1, MXI1, RAB29, PFKM, GPATCH2, PDZD2, SUZ12, RGS10, NME3, RP11-1280I22.1, CHI3L1, TFAP2B, IL1B, HLTF, RABGGTB, SULF1, NOVA1, SCD,
HLA-DRB4, ENPP1, ETFA, SRPK1, CYLD, STAG2, DTL, LGALS1, CCNG1, EGR3, PTEN, ISG15, OLFML2B, AC010859.1, NDUFAF4, APOBEC3G, CENPU, LPAR1, ZEB2, CILP, ANTKMT, PRKCI, IL24, EZH2, ACADM,
CHPT1, TRAK2, SUB1, H2AC11, ITPR1, H2BC9, CTSK, CERS2, CST4, TNKS, WFS1, COL5A1, RIF1, HLA-DMB, ASCL1, PTPRT, TRAF5, CD44, TRGC2, P4HA1, ACKR3, KRT5, COL1A2, RB1CC1, CAV1,
DCXR, CFB, KMO, MFAP2, TREM1, JADE2, CACNA2D2, GPRC5A, KLK5, NDUFAF3, SEZ6L2, HERC6, IRS2, HDAC9, FKBP1B, RSU1, PTPRC, SORBS2, STOML2, ARHGAP8, ITPR2, CENPE, CD48, METRN, LAPTM4B,
ZFP36L2, BLCAP, LRRC40, DCPH1, C5AR1, NRIP1, H3-3B, ACSF2, MAP4K3, TEX264, CRISPLD2, CDKN1B, CDKN1A, NPEPPS, STK39, EPB41L3, PLA2G4A, TBCD, MCM6, NCBP1, EXOC2, PLCG2, FCGBP, LYN, CYTIP,
CORIN, GPX7, ACOT13, COL6A1, MRPL9, CDKN2C, EGR1, NT5DC2, DUSP10, GNLY, SERPINH1, CDC6, SOX4, OXCT1, RTN3, FGB, NIBAN1, PPP3CA, EVA1B, FCMR, CXCL1, ACOT2, SHMT2, AC005035.1, RIPOR2,
KBTBD11, NCAPD2, TIMP4, NOTCH2NLA, LAMC2, ABHD11, MMP1, ACOT9, COL5A2, KAT2B, TRIM34, SLC19A2, ARHGAP29, CRABP1, FXYD6, NUP107, TYMS, SPON1, PGRMC1, UTP25, BSCL2, RP1-99E18.2, NFASC, CEMIP2, NRIP3,
CFH, PBX1, HLA-A, SDHB, MAPK9, MFAP5, MREG, ITPRID2, CCDC6, TTC3, MMP12, CRYBG1, GLRB, TRIM22, PCID2, SLC44A4, CACNA2D3, PPP1CB, LRRFIP1, VWA5A, PAK1IP1, HLA-DQB1, RHOB, RUBCNL, ERG,
LMCD1, EYA2, ZBTB20, NFIB, RMDN1, MMP11, MXRA8, CD93, FRY, AASDHPPT, CTTN, SYNGR3, OGT, PPAT, COL8A2, EFHC1, TRPV6, CXCR4, GNG11, EMC2, HBB, SMC4, FDX1, PDE4B, SLC35D1,
AKR7A3, PCDH8, FLRT3, ANGPTL4, NAP1L1, SEMA3F, CLDN4, CYC1, C1GALT1, IMPA1, ASNS, AGPAT5, MRPL15, PFKFB3, ZFYVE16, CDC42EP3, ACOX1, TP53TG1, BLNK, HEBP2, AUTS2, LAMA3, DCLRE1C, GLA, UQCRH,
SMARCD2, MCM7, ADK, IL27RA, ZNF226, NEDD4, SLC39A14, CPD, AURKA, CYP26B1, FILIP1L, ASF1A, NDFIP1, LEPROTL1, CD86, MRPS7, PTPRN2, RAB11FIP1, SLC1A4, IL6ST, COLEC12, PPIF, HTATIP2, BAG1, MAGEA3,
C6orf120, PRSS21, P3H2, DLEU2, ALDH3A2, FEN1, SP110, RETSAT, DCAF10, RESF1, ARGLU1, CD59, HK2, C7, GPM6A, CAPN9, MR1, CSF1R, HSD11B1, DBI, F12, RAB40B, TSPAN12, PLSCR1, DIO2,
SPART, SYNGR2, WASF1, MMP3, E2F3, PLA2G4C, CXCL9, NUDT3, AGA, CLDN1, TMEM97, CD8A, VCAM1, FBLN1, GALNT6, CEP76, CDKN2A, ERGIC2, PSCA, DNAJC15, SOX9, DKK1, ABHD2, GRIA2, TUBB2A,
ADGRG1, GPC4, MTMR4, PTK6, TSC22D3, WTAP, OLFML3, JPT1, PIGK, VLDLR, CLCA2, LEF1, INHBB, ERBB2, NDNF, ST14, SRPX, SOX11, EDNRB, F3, MCL1, EPHA3, TUBD1, CXCL14, CDKN1C,
ITM2C, CCR2, FUCA1, RPL29, MCUR1, TMA16, DNAAF11, PI15, HRAS, CBX1, SACS, ST6GALNAC2, TRPA1, ID2, CFHR4, TPK1, IFT74, ALOX15B, MTUS1, CPE, MAL, MRC1, PURA, ATG5, NEK4,
NLGN4X, SPARCL1, C2CD5, SDC1, ELP5, Z82188.1, SOCS6, SERPINA5, TOM1L1, COL1A1, SYT1, PIGF, CCR5, HOXA10, PAPSS1, PLIN2, RPL31, TUBB2B, ARHGEF3, HINT1, PAIP1, CD58, PROS1, OSBPL3, ELOVL6,
SUCLA2, ACSL3, HPD, ZEB1, PHGDH, GPHRB, TEX30, RNF170, BAMBI, SYT13, NCOA2, GPSM2, PLEKHB1, HMGCS2, IGFBP3, DZIP1, ATP6V0A4, CSN3, TK1, H2AJ, NBN, TNFRSF10B, CSTA, RRS1, DDHD2,
ADCY1, TCN1, SFN, HAPLN1, AKT1, GINS2, SLC25A4, RSAD2, SCRN1, TMED7, ACAA1, ALDH1A1, PLAAT1, SCCPDH, RECK, TM4SF1, NXN, ST6GALNAC5, OAS2, ACSS3, PIK3R1, IFIH1, AC104066.1, PXMP4, TMPRSS2,
CSRP2, GADD45B, TRAF3IP3, CHI3L2, ARHGAP15, PODXL, NRBF2, LBP, RTN1, HPX
